Charcot-Marie-Tooth disease type 4B1
Xenopus laevis, Alliance of Genome Resources disease annotations

A Charcot-Marie-Tooth disease type 4 that has material basis in mutation in the gene encoding the myotubularin-related protein-2 (MTMR2).

Identifier: DOID:0110191
Synonyms: autosomal recessive Charcot-Marie-Tooth disease with focally folded myelin sheaths type 4B1; Charcot-Marie-Tooth disease, demyelinating, type 4B1; Charcot-Marie-Tooth disease, type 4B; Charcot-Marie-Tooth neuropathy, type 4B1; CMT4B; CMT4B1
Parent terms: is a Charcot-Marie-Tooth disease type 4; is a autosomal recessive disease
Evidence codes: IEA electronic annotation

Associated genes (2):
- mtmr2.L (myotubularin related protein 2 L homeolog): implicated via orthology, IEA based on MTMR2 (Hsa)
- mtmr2.S (myotubularin related protein 2 S homeolog): implicated via orthology, IEA based on MTMR2 (Hsa)
